ZNF611
Homo sapiens, miEAA, miRTarBase mature

microRNAs (48):
hsa-let-7a-5p, hsa-let-7b-5p, hsa-let-7c-5p, hsa-let-7d-5p, hsa-let-7e-5p, hsa-let-7f-5p, hsa-let-7g-5p, hsa-let-7i-5p, hsa-miR-1247-3p, hsa-miR-1276, hsa-miR-155-5p, hsa-miR-1825, hsa-miR-192-5p, hsa-miR-199a-5p, hsa-miR-199b-5p, hsa-miR-202-3p, hsa-miR-215-5p, hsa-miR-219b-3p, hsa-miR-302f, hsa-miR-3611, hsa-miR-3689d, hsa-miR-3925-3p, hsa-miR-4302, hsa-miR-4311, hsa-miR-4458,
hsa-miR-4499, hsa-miR-4500, hsa-miR-4712-5p, hsa-miR-4768-5p, hsa-miR-506-5p, hsa-miR-5692a, hsa-miR-583, hsa-miR-6134, hsa-miR-6799-5p, hsa-miR-6809-3p, hsa-miR-6833-3p, hsa-miR-6845-3p, hsa-miR-6851-5p, hsa-miR-6857-3p, hsa-miR-6873-3p, hsa-miR-6880-5p, hsa-miR-6888-5p, hsa-miR-7162-3p, hsa-miR-766-3p, hsa-miR-770-5p, hsa-miR-7847-3p, hsa-miR-873-3p, hsa-miR-98-5p
